Gene set: RNA-dependent DNA biosynthetic process (GO:0006278)
Species: Danio rerio
Database: FishEnrichr library GO Biological Process 2018
Set type: genes annotated to a Gene Ontology biological process

Genes (9):
smg5, rpa1, ogg1, ptges3b, tert, smg7, smg6, ptges3a, rad50
